Disease: peroxisomal disease
Species: Homo sapiens
Database: Alliance of Genome Resources disease annotations
Description: An inherited metabolic disorder that involves peroxisome malfunction.
Identifier: DOID:906
Synonyms: General Peroxisomal Dysfunction; general peroxisomal dysfunctions; Multiple Peroxisomal Dysfunction; Multiple Peroxisomal Dysfunctions; Peroxisomal Disorder; Peroxisomal Disorders
Parent terms: is a inherited metabolic disorder
Child terms with annotated genes: mevalonic aciduria (3); peroxisomal acyl-CoA oxidase deficiency (1); alpha-methylacyl-CoA racemase deficiency (1); Mitchell syndrome (1); peroxisomal biogenesis disorder (23); retinal dystrophy with leukodystrophy (1); D-bifunctional protein deficiency (1); congenital bile acid synthesis defect 4 (1); glutaric acidemia type 3 (1); Refsum disease (3); adrenoleukodystrophy (13); rhizomelic chondrodysplasia punctata (5); acatalasia (1)
Evidence codes: IDA direct assay; IEA electronic annotation

Associated genes (5):
- PHYH (phytanoyl-CoA 2-hydroxylase): implicated, IDA PMID:9266377
- PEX6 (peroxisomal biogenesis factor 6): implicated via orthology, IEA based on Pex6 (Rno)
- PEX10 (peroxisomal biogenesis factor 10): implicated via orthology, IEA based on Pex10 (Dme)
- PEX2 (peroxisomal biogenesis factor 2): implicated via orthology, IEA based on Pex2 (Dme)
- PEX13 (peroxisomal biogenesis factor 13): implicated via orthology, IEA based on PEX13 (Sce), Pex13 (Dme)

Further genes annotated to more specific terms (41):
- ACOX1 (acyl-CoA oxidase 1)
- ABCD3 (ATP binding cassette subfamily D member 3)
- TNF (tumor necrosis factor)
- MMP2 (matrix metallopeptidase 2)
- MMP10 (matrix metallopeptidase 10)
- AMACR (alpha-methylacyl-CoA racemase)
- RHOB (ras homolog family member B)
- PEX19 (peroxisomal biogenesis factor 19)
- RHOC (ras homolog family member C)
- MVK (mevalonate kinase)
- CAT (catalase)
- NR5A1 (nuclear receptor subfamily 5 group A member 1)
- TIMP1 (TIMP metallopeptidase inhibitor 1)
- PEX26 (peroxisomal biogenesis factor 26)
- PEX16 (peroxisomal biogenesis factor 16)
- PEX12 (peroxisomal biogenesis factor 12)
- ABCD1 (ATP binding cassette subfamily D member 1)
- GNPAT (glyceronephosphate O-acyltransferase)
- ACSBG1 (acyl-CoA synthetase bubblegum family member 1)
- ACBD5 (acyl-CoA binding domain containing 5)
- ELOVL1 (ELOVL fatty acid elongase 1)
- CRP (C-reactive protein)
- PEX1 (peroxisomal biogenesis factor 1)
- FAR1 (fatty acyl-CoA reductase 1)
- NDRG1 (N-myc downstream regulated 1)
- IL2 (interleukin 2)
- PEX11B (peroxisomal biogenesis factor 11 beta)
- HSD17B4 (hydroxysteroid 17-beta dehydrogenase 4)
- MMP9 (matrix metallopeptidase 9)
- PEX5 (peroxisomal biogenesis factor 5)
- ACSBG2 (acyl-CoA synthetase bubblegum family member 2)
- ELOVL7 (ELOVL fatty acid elongase 7)
- PEX7 (peroxisomal biogenesis factor 7)
- ABCD2 (ATP binding cassette subfamily D member 2)
- SUGCT (succinyl-CoA:glutarate-CoA transferase)
- RHOA (ras homolog family member A)
- SCP2 (sterol carrier protein 2)
- AGPS (alkylglycerone phosphate synthase)
- PEX14 (peroxisomal biogenesis factor 14)
- PEX5L (peroxisomal biogenesis factor 5 like)
- PEX3 (peroxisomal biogenesis factor 3)
